ATP-dependent activity, acting on DNA
Sus scrofa, Gene Ontology annotations

Catalytic activity that acts to modify DNA, driven by ATP hydrolysis.

Identifier: GO:0008094
Synonyms: adenosinetriphosphatase (DNA-dependent); ATPase activity, acting on DNA; ATPase, acting on DNA; DNA dependent ATPase activity; DNA-dependent adenosinetriphosphatase activity; DNA-dependent ATPase activity
Parent terms: is a catalytic activity, acting on DNA; is a ATP-dependent activity
Child terms with annotated genes: DNA helicase activity (53); DNA clamp loader activity (7); DNA topoisomerase type II (double strand cut, ATP-hydrolyzing) activity (3); DNA translocase activity (5); DNA/RNA helicase activity (6); ATP-dependent DNA/DNA annealing activity (4); DNA clamp unloader activity (2); ATP-dependent protein-DNA unloader activity (1); ATP-dependent chromatin remodeler activity (29); ATP-dependent DNA damage sensor activity (16)
Aspect: molecular function
Evidence codes: IBA biological aspect of ancestor; IEA electronic annotation

Genes annotated directly (5):
- BPTF (bromodomain PHD finger transcription factor): contributes to, IEA
- DMC1 (DNA meiotic recombinase 1): enables, IEA; IBA
- HLTF (helicase like transcription factor): enables, IBA; IEA
- RFFL (ring finger and FYVE like domain containing E3 ubiquitin protein ligase): enables, IBA; IEA
- TTF2 (transcription termination factor 2): enables, IBA; IEA

Genes annotated directly: enables, IEA (22):
TOP2A MYO18A BTAF1 RAD54L XRCC5 SMARCAL1 CDK7 BLM DDX11 XRCC6 IGHMBP2 RUVBL1 RAD51 CHD6 RAD54B RUVBL2 CHD8 MSH6 SMARCA4 INO80 RFC3 MSH2

Further genes annotated to more specific terms (87):
- PMS1 (PMS1 homolog 1, mismatch repair system component)
- MSH3 (mutS homolog 3)
- CHD2 (chromodomain helicase DNA binding protein 2)
- MCM6 (minichromosome maintenance complex component 6)
- UPF1 (UPF1 RNA helicase and ATPase)
- HELB (DNA helicase B)
- WAPL (WAPL cohesin release factor)
- CHD5 (chromodomain helicase DNA binding protein 5)
- XRCC3 (X-ray repair cross complementing 3)
- HFM1 (helicase for meiosis 1)
- RFC2 (replication factor C subunit 2)
- SMARCAD1 (SWI/SNF-related, matrix-associated actin-dependent regulator of chromatin, subfamily a, containing DEAD/H box 1)
- FBH1 (F-box DNA helicase 1)
- WRNIP1 (WRN helicase interacting protein 1)
- TOP2B (DNA topoisomerase II beta)
- MCM4 (minichromosome maintenance complex component 4)
- DHX30 (DExH-box helicase 30)
- RAD54L2 (RAD54 like 2)
- BRIP1 (BRCA1 interacting helicase 1)
- ERCC2 (ERCC excision repair 2, TFIIH core complex helicase subunit)
- PMS2 (PMS1 homolog 2, mismatch repair system component)
- ATRX (ATRX chromatin remodeler)
- MCM8 (minichromosome maintenance 8 homologous recombination repair factor)
- RFC1 (replication factor C subunit 1)
- SMARCA5 (SWI/SNF related, matrix associated, actin dependent regulator of chromatin, subfamily a, member 5)
- RECQL5 (RecQ like helicase 5)
- DHX9 (DExH-box helicase 9)
- RECQL4 (RecQ like helicase 4)
- MCM3 (minichromosome maintenance complex component 3)
- FANCM (FA complementation group M)
- NAV2 (neuron navigator 2)
- HELQ (helicase, POLQ like)
- RAD50 (RAD50 double strand break repair protein)
- RECQL (RecQ like helicase)
- MYD88 (MYD88 innate immune signal transduction adaptor)
- SMARCD3 (SWI/SNF related, matrix associated, actin dependent regulator of chromatin, subfamily d, member 3)
- RAD51B (RAD51 paralog B)
- MLH1 (mutL homolog 1)
- CHTF18 (chromosome transmission fidelity factor 18)
- MSH5 (mutS homolog 5)
- SMARCD2 (SWI/SNF related, matrix associated, actin dependent regulator of chromatin, subfamily d, member 2)
- SMARCD1 (SWI/SNF related, matrix associated, actin dependent regulator of chromatin, subfamily d, member 1)
- SPO11 (SPO11 initiator of meiotic double strand breaks)
- DSCC1 (DNA replication and sister chromatid cohesion 1)
- PIF1 (PIF1 5'-to-3' DNA helicase)
- RTEL1 (regulator of telomere elongation helicase 1)
- SMARCE1 (SWI/SNF related, matrix associated, actin dependent regulator of chromatin, subfamily e, member 1)
- RSF1 (remodeling and spacing factor 1)
- RFC4 (replication factor C subunit 4)
- ERCC3 (ERCC excision repair 3, TFIIH core complex helicase subunit)
- MCM2 (minichromosome maintenance complex component 2)
- MCM9 (minichromosome maintenance 9 homologous recombination repair factor)
- MRE11 (MRE11 homolog, double strand break repair nuclease)
- CHD7 (chromodomain helicase DNA binding protein 7)
- MORC2 (MORC family CW-type zinc finger 2)
- HELLS (helicase, lymphoid specific)
- SRCAP (Snf2 related CREBBP activator protein)
- RAD51C (RAD51 paralog C)
- ERCC6L (ERCC excision repair 6 like, spindle assembly checkpoint helicase)
- SETX (senataxin)
- ASCC3 (activating signal cointegrator 1 complex subunit 3)
- XRCC2 (X-ray repair cross complementing 2)
- SMARCB1 (SWI/SNF related, matrix associated, actin dependent regulator of chromatin, subfamily b, member 1)
- ATAD5 (ATPase family AAA domain containing 5)
- ZRANB3 (zinc finger RANBP2-type containing 3)
- SUPV3L1 (Suv3 like RNA helicase)
- CECR2 (CECR2 histone acetyl-lysine reader)
- ZGRF1 (zinc finger GRF-type containing 1)
- SMARCA1 (SWI/SNF related, matrix associated, actin dependent regulator of chromatin, subfamily a, member 1)
- MCM5 (minichromosome maintenance complex component 5)
- SMARCC1 (SWI/SNF related, matrix associated, actin dependent regulator of chromatin subfamily c member 1)
- TP53 (tumor protein p53)
- TWNK (twinkle mtDNA helicase)
- POLQ (DNA polymerase theta)
- RAD17 (RAD17 checkpoint clamp loader component)
- ARID1A (AT-rich interaction domain 1A)
- DDX3X (DEAD-box helicase 3 X-linked)
- DAXX (death domain associated protein)
- DNA2 (DNA replication helicase/nuclease 2)
- MCM7 (minichromosome maintenance complex component 7)
- MLH3 (mutL homolog 3)
- ARID2 (AT-rich interaction domain 2)
- WRN (WRN RecQ like helicase)
- CHD1L (chromodomain helicase DNA binding protein 1 like)
- MSH4 (mutS homolog 4)
- CHD3 (chromodomain helicase DNA binding protein 3)
- G3BP1 (G3BP stress granule assembly factor 1)
